# GO0045741 positive regulation of epidermal growth factor activated receptor activity

Organism: Mus musculus
Source: miEAA, miRWalk GO mature

microRNAs (9):
mmu-let-7b-5p, mmu-miR-124-3p, mmu-miR-223-3p, mmu-miR-17-5p, mmu-miR-25-3p, mmu-miR-136-5p, mmu-miR-425-5p, mmu-miR-297a-5p, mmu-miR-324-3p
